# histone H3K36 demethylase activity

Organism: Drosophila melanogaster
Source: Gene Ontology annotations
Aspect: molecular function
Evidence codes: IBA biological aspect of ancestor; IMP mutant phenotype; ISS sequence or structural similarity

Catalysis of the removal of a methyl group from a modified lysine residue at position 36 of the histone H3 protein. This is a dioxygenase reaction that is dependent on Fe(II) and 2-oxoglutarate.

Genes annotated directly (1):
- Kdm2 (Lysine demethylase 2): enables, IMP PMID:18923078; IBA

Genes annotated directly: enables, ISS; IBA (4):
- JMJD5 (Jumonji domain containing 5)
- Kdm4A (Lysine demethylase 4A)
- Kdm4B (Lysine demethylase 4B)
- NO66 (Nucleolar protein 66)

Identifier: GO:0051864
Synonyms: [histone-H3]-lysine-36 demethylase activity; histone demethylase activity (H3-K36 specific); histone H3-K36 demethylase activity; histone H3-lysine-36 demethylase activity; histone H3-methyl-lysine-36 demethylase activity; histone-lysine (H3-K36) demethylase activity
Parent terms: is a 2-oxoglutarate-dependent dioxygenase activity; is a histone H3 demethylase activity
Child terms with annotated genes: histone H3K36me/H3K36me2 demethylase activity (2); histone H3K36me2/H3K36me3 demethylase activity (2)
